Organism: Homo sapiens
Source: Enrichr library lncHUB lncRNA Co-Expression
Set type: genes whose expression correlates most with the named gene across public RNA-seq samples
Resource: https://amp.pharm.mssm.edu/lnchub/

Genes (100):
IRS2, PYY, ZNF467, INS-IGF2, NPFFR1, WNT7A, ZNF670, CSNK2A1, ZNF157, SAP25, MEN1, CSNK1E, ZNF850, MAGEA12, ARID3C, POLR2F, PYDC2, ASAP2, NPAS2, SF3B6, CDH6, ZNF343, CSAG1, CHL1, DPEP3,
SOX12, LIMS3, KRABD1, CLDN16, MIF, LYPD6B, DOK5, FIGN, NAB1, KLHL14, CCDC50, PAGE2, CTCFL, H2AB3, ZNF280B, NCBP2, IL1RAP, C8orf48, H2AB1, PICK1, MEIS1, RAI2, PRAME, LIMS4, ZBED5,
BLACAT1, H2AB2, HOXD1, PTGS1, SCRIB, NCBP2AS2, SAMD10, PSMF1, AP1S2, POM121L2, HOXD4, SPIN4, IGF2BP2, CDR2L, SPRY4, PLA2G6, PRR23C, CTAG1A, RPGR, DVL3, CMTM7, H2AX, FOXR2, B3GALT1, SPRY2,
SLC25A38, CLDN6, FIGNL2, PTPN23, FKBP1A, PDCL2, OR1J4, IGFBP2, TUBB, MAGEC2, ZNF503, SIX3, FAM171A2, LEMD1, ASTL, AP2M1, RBM38, DIPK1B, ZCCHC3, RNPS1, B3GALNT1, TOMM22, CTAG2, FKBP1C, ETV5

Gene list: LINC02548
